microRNA set: positive regulation of epithelial tube formation (GO:1905278)
Species: Homo sapiens
Database: miEAA, GO Annotations indirect mature

microRNAs (143):
hsa-miR-101-3p, hsa-miR-103a-3p, hsa-miR-107, hsa-miR-10b-5p, hsa-miR-1206, hsa-miR-1225-3p, hsa-miR-1233-3p, hsa-miR-125b-5p, hsa-miR-1276, hsa-miR-1284, hsa-miR-1304-5p, hsa-miR-1305, hsa-miR-132-3p, hsa-miR-140-5p, hsa-miR-144-3p, hsa-miR-1468-3p, hsa-miR-152-3p, hsa-miR-152-5p, hsa-miR-155-5p, hsa-miR-15a-5p, hsa-miR-15b-5p, hsa-miR-16-5p, hsa-miR-181c-3p, hsa-miR-1827, hsa-miR-186-5p,
hsa-miR-192-5p, hsa-miR-195-3p, hsa-miR-195-5p, hsa-miR-196a-3p, hsa-miR-1976, hsa-miR-199a-3p, hsa-miR-199a-5p, hsa-miR-199b-3p, hsa-miR-203a-3p, hsa-miR-205-3p, hsa-miR-215-5p, hsa-miR-222-5p, hsa-miR-223-5p, hsa-miR-2278, hsa-miR-2467-5p, hsa-miR-25-3p, hsa-miR-25-5p, hsa-miR-26b-3p, hsa-miR-302a-5p, hsa-miR-30a-5p, hsa-miR-3122, hsa-miR-3129-5p, hsa-miR-3148, hsa-miR-3153, hsa-miR-3188,
hsa-miR-32-5p, hsa-miR-3529-3p, hsa-miR-3622a-3p, hsa-miR-3622b-3p, hsa-miR-363-3p, hsa-miR-367-3p, hsa-miR-3671, hsa-miR-3686, hsa-miR-3691-3p, hsa-miR-376a-3p, hsa-miR-376b-3p, hsa-miR-3913-5p, hsa-miR-3927-3p, hsa-miR-3935, hsa-miR-3975, hsa-miR-424-5p, hsa-miR-4291, hsa-miR-4310, hsa-miR-4433a-3p, hsa-miR-450a-1-3p, hsa-miR-451b, hsa-miR-4524a-5p, hsa-miR-4524b-5p, hsa-miR-4643, hsa-miR-4649-3p,
hsa-miR-4659a-3p, hsa-miR-4659b-3p, hsa-miR-466, hsa-miR-4668-5p, hsa-miR-4670-3p, hsa-miR-4690-3p, hsa-miR-4722-5p, hsa-miR-4729, hsa-miR-4768-3p, hsa-miR-4786-5p, hsa-miR-4789-3p, hsa-miR-485-5p, hsa-miR-495-3p, hsa-miR-497-5p, hsa-miR-5003-3p, hsa-miR-500a-3p, hsa-miR-503-5p, hsa-miR-506-5p, hsa-miR-544b, hsa-miR-545-3p, hsa-miR-548c-3p, hsa-miR-548p, hsa-miR-5589-3p, hsa-miR-562, hsa-miR-5685,
hsa-miR-5688, hsa-miR-5695, hsa-miR-5697, hsa-miR-577, hsa-miR-582-5p, hsa-miR-600, hsa-miR-607, hsa-miR-6074, hsa-miR-627-3p, hsa-miR-646, hsa-miR-6504-3p, hsa-miR-6513-5p, hsa-miR-655-5p, hsa-miR-658, hsa-miR-663a, hsa-miR-665, hsa-miR-6733-5p, hsa-miR-6739-5p, hsa-miR-6765-3p, hsa-miR-6765-5p, hsa-miR-6807-5p, hsa-miR-6808-5p, hsa-miR-6831-5p, hsa-miR-6838-5p, hsa-miR-6840-3p,
hsa-miR-6853-3p, hsa-miR-6884-5p, hsa-miR-6893-5p, hsa-miR-6894-5p, hsa-miR-7-1-3p, hsa-miR-7-2-3p, hsa-miR-7-5p, hsa-miR-708-3p, hsa-miR-7109-3p, hsa-miR-7157-5p, hsa-miR-7162-3p, hsa-miR-759, hsa-miR-887-5p, hsa-miR-892c-5p, hsa-miR-92a-3p, hsa-miR-92b-3p, hsa-miR-936, hsa-miR-940
